Cell type: Granule neuron, Embryo
Species: Mus musculus
Database: CellMarker 2.0
Papers: The single-cell transcriptional landscape of mammalian organogenesis. Nature 2019 (PMID 30787437)
Tissue: Embryo
Condition: normal

Marker genes (2):
- Neurod2 (neurogenic differentiation 2): experiment (PMID 30787437)
- Tiam2 (T cell lymphoma invasion and metastasis 2): experiment (PMID 30787437)
